Organism: Mus musculus
Source: MSigDB 2026.2.Mm, GO biological process

Members (9):
- Calca (calcitonin/calcitonin-related polypeptide, alpha)
- Casp1 (caspase 1)
- Ccl20 (C-C motif chemokine ligand 20)
- Il16 (interleukin 16)
- Isl1 (ISL1 transcription factor, LIM/homeodomain)
- Nlrp10 (NLR family, pyrin domain containing 10)
- P2rx7 (purinergic receptor P2X, ligand-gated ion channel, 7)
- Panx1 (pannexin 1)
- S100a13 (S100 calcium binding protein A13)

Gene list: GOBP_POSITIVE_REGULATION_OF_INTERLEUKIN_1_ALPHA_PRODUCTION
positive regulation of interleukin-1 alpha production
Exact source: GO:0032730
